Organism: Homo sapiens
Source: ChEA3, Enrichr query co-occurrence library
Content: the 300 genes that most often appear with the factor in gene lists submitted for enrichment analysis

Co-occurring genes (298):
BHLHE40, EGR1, HOOK2, CACNA1A, NCOA3, AURKB, FZD9, PXDN, GDF15, NPPC, FOS, PTP4A3, VGF, PKN1, VSIG2, LRIG1, PLPPR3, CHD6, TINAGL1, IGFBP3, MRTFA, NR4A1, EGR2, JPH3, IGFBP2,
EEF1A2, ID3, CRLF1, MAFB, SERPINB8, LOXL2, HOOK1, CHEK2, FOSB, CELSR1, NELL2, SMIM29, SLC30A3, APOE, DDIT4, ALPL, ADGRB1, HHAT, MATK, ADM, HSPB1, DUSP6, CACNA1H, ANK1, S100G,
CACNA1G, NDRG1, NPTX2, MLF2, ABCB1, CDKN1A, RTN4R, LINGO1, DPYSL2, CSTB, ID2, FGFR3, ID1, LPAR1, NOL3, CPA4, SEL1L3, CCND1, JUNB, MELTF, LHFPL3, ENO2, DUSP12, ATF3, RAP1GAP,
DPYSL4, NPTX1, CITED2, ENC1, ASS1, BCL11A, ITM2C, CCN1, DHRS3, BMP2, SERPINE2, SLC7A8, PCDH1, DLX1, GC, IRS2, FZD2, GADD45G, ETV5, NGFR, EGR3, JUN, KCNK12, RTN4RL2, CPAMD8,
GNPDA1, SFRP2, CA4, FOXC1, GATA3, CA2, TAC1, ICAM5, SEMA3F, UNC5A, SEMA6B, FSCN1, EPAS1, KLF4, ISG15, ZBTB16, NFIX, STC2, GAD1, ELFN1, EMX1, SEMA7A, COL1A1, LONP1, NEURL1,
RGMA, RASD2, SEMA6A, TXNIP, IRX3, MT2A, CKB, GNG4, EPHB3, WNT7B, EFNA2, PRKCSH, CAMK2N1, TMEM59L, FHL2, SLC6A2, KIT, LGALSL, DNPEP, OLFM2, CYP26A1, NGEF, COL9A2, SLC7A5, ALDH1A3,
NR4A2, ZFP36, SMPD3, ESPN, SFRP1, CPNE7, GAL, UNC5B, VEGFA, INSM1, CEBPB, GABBR2, SLC16A3, BTG2, MEGF6, MYH7B, CRABP1, TLE2, ATP2A3, FASN, GATD3, ANGPTL4, IGFBP5, POU3F1, CLSTN2,
NRXN2, BMP7, TENT5B, BCL11B, CEBPD, DLL1, GADD45B, CDH22, ADRA2C, CYP26B1, ASNS, CYP1B1, DLX2, VSTM2L, BCAN, PPP1R1B, ZIC2, COL5A1, ATP1A3, SGK1, RPRM, LTBP4, NR2F1, KREMEN2, HCN2,
KIF1A, FBXO2, FGFR1, CELSR3, PGF, EFHD1, DLX5, NAPSA, CTDSP2, MMP17, TESC, TNNT1, KCNMA1, SNCB, CXCR4, MOCOS, RAB3B, NDRG4, MYC, INA, FANCA, COL9A3, IGSF21, RHBDL3, NR5A1,
ITPKA, WFDC2, SOX2, LEF1, CCND2, RYR1, RRAD, PRPH, IGFBP6, SYT12, SLC2A1, GPRIN1, PMEL, CAMK2B, PPL, FAM43A, PKDCC, GRM4, POLR2D, FSTL3, TRIB3, ADGRB2, TNFRSF25, CXCL10, EMID1,
CRIP2, KLF6, ETV4, PLAU, NEFL, INHBB, MDK, PTPRU, CUX2, FOSL2, PPFIA3, KLF2, EFNB3, CCN2, MMP25, CXCL14, OLFM1, CLDN11, PLPP3, MLXIPL, DHX8, CACNA2D3, PACSIN1, OSER1, NPAS2,
LHX2, CD82, CORO2A, TNC, SPTBN4, ACTA1, ALDOC, C1QTNF1, SERPINE1, SERINC2, PODXL, GMPR, LGALS1, PSD, CBFA2T3, DDR2, HES6, CDH4, BDNF, CADPS2, DMKN, MRC2, KCNH3

Transcription factor: NPAS1 (neuronal PAS domain protein 1)
